# embryonic skeletal system development

Organism: Homo sapiens
Source: Harmonizome dataset GO Biological Process Annotations 2023
Set type: biological process
Association: gene-biological process associations from curated gene annotations
Measurement: association by literature curation

The process, occurring during the embryonic phase, whose specific outcome is the progression of the skeleton over time, from its formation to the mature structure. (Gene Ontology, GO_0048706)

Genes (35):
ALX1, COL1A1, DEAF1, DSCAML1, DYNC2I1, FUZ, HOXA3, HOXA4, HOXA9, HOXB3, HOXB4, HOXB9, HOXC4, HOXC9, HOXD3, HOXD4, HOXD9, KIAA1217, MEGF8, NOG, OSR2, OXSR1, PCSK5, PDGFRA, POLR2D,
SIX1, SLC2A10, SOX11, SULF1, SULF2, UCMA, WNT11, WNT5A, WNT9A, XYLT1

Link: http://amigo.geneontology.org/amigo/term/GO_0048706
